# VEGFC

Organism: Homo sapiens
Source: miEAA, NPInter mature

microRNAs (10):
- hsa-miR-570-3p
- hsa-miR-3163
- hsa-miR-3148
- hsa-miR-548c-3p
- hsa-miR-582-3p
- hsa-miR-587
- hsa-miR-144-3p
- hsa-miR-3123
- hsa-miR-875-3p
- hsa-miR-101-3p
